L-694,247
Homo sapiens, DGIdb

Targets (7):
- CYP2D6 (cytochrome P450 family 2 subfamily D member 6 (gene/pseudogene)): DTC
- HTR1A (5-hydroxytryptamine receptor 1A): agonist; GuideToPharmacology
- CYP3A4 (cytochrome P450 family 3 subfamily A member 4): DTC
- HTR1B (5-hydroxytryptamine receptor 1B): agonist; GuideToPharmacology
- HTR1D (5-hydroxytryptamine receptor 1D): agonist; GuideToPharmacology
- CYP1A2 (cytochrome P450 family 1 subfamily A member 2): DTC
- CYP2C19 (cytochrome P450 family 2 subfamily C member 19): DTC
